DGIdb Drug Targets 2026
Organism: Homo sapiens
Source: Harmonizome
Sets of proteins targeted by drugs by data aggregation

SLC10A2 (ODEVIXIBAT SESQUIHYDRATE)
TOP2B, TOP2A (DEXRAZOXANE HYDROCHLORIDE)
CCL18, AR (PRULIFLOXACIN)
SLC38A1, SLC38A2, SLC38A4, GPRC6A, ABAT (ALANINE)
FGFR1 (TOPICAL POTASSIUM DOBESILATE)
AHSA1, MAPK12, MAPK13, MAPK11, MAPK14 (ARRY-371797)
ADCYAP1R1 (M65)
AKT2, AKT3, AKT1 (MS15)
PAH, ABCG2, USP1 (SEPIAPTERIN; A pterin that has formula C9H11N5O3. (Chemical Entities of Biological Interest Ontology, CHEBI_16095))
BAZ2B (NALIDIXATE SODIUM)
ADAM17 (BMS-561392)
BLM, HTT, USP1, POLK, VDR (ALAZANINE)
TNFSF11, TNFRSF11A, BRAF (DENOSUMAB)
CACNA1E, ASIC1, TRPC5, CACNA1B, CACNA1C (PB2+)
ADRA2C (AMEZINIUM)
BDKRB1 (CHROMAN 28)
ACHE (AMOCARZINE)
ALDH1A1 (PHENYLGLYOXAL)
NRAS, BRAF (TUNLAMETINIB)
APEX1 (VITEXIN)
BTK (GDC-0834)
TIE1, BMX, BTK (BIIB091)
ADORA2B (AB-NECA)
NFE2L2, AR (CHLOROXURON)
PLA2G4A, NR3C1, AR (FLURANDRENOLIDE)
MAP2K1, BRAF, HRAS, KRAS, NRAS, MAPK1 (SCH772984)
AR (MERCURIC IODIDE)
RAC1 (NSC 23766)
CDK12, PDCD1, CD274, ROS1, ALK, EGFR (CEMIPLIMAB)
NFE2L2, AR (BENOXACOR)
